Organism: Rattus norvegicus
Source: Rat Genome Database Pathway Ontology annotations
Evidence codes: IDA direct assay; ISS sequence or structural similarity; TAS traceable author statement

Genes annotated directly (9):
- Slco1a6 (solute carrier organic anion transporter family, member 1a6): ISS PMID:12433976
- Slco1b2 (solute carrier organic anion transporter family member 1B2): IDA PMID:10838093
- Slco4c1 (solute carrier organic anion transporter family, member 4C1): IDA PMID:14993604
- Slc22a6 (solute carrier family 22 member 6): IDA PMID:9228014
- Slco1a4 (solute carrier organic anion transporter family, member 1a4): ISS PMID:9294213
- Slco1a8 (solute carrier organic anion transporter family, member 1a8): IDA PMID:8702823
- Slc22a7 (solute carrier family 22 member 7): IDA PMID:9650585
- Slco4a1 (solute carrier organic anion transporter family, member 4a1): TAS PMID:11316767
- Slco1c1 (solute carrier organic anion transporter family, member 1c1): IDA PMID:11981753

Pathway: multispecific organic anion transporter mediated transport pathway
Those metabolic reactions involved in the the elimination of a variety of endogenous anionic substances, xenobiotics and their metabolites from the body, mediated by families of multi-specific transporters.
Identifier: PW:0000383
Parent terms: is a transport pathway for the elimination of drugs, endogenous or exogenous compounds and metabolites; is a organic anion transport pathway
